protein stabilization
Bos taurus, Gene Ontology annotations

Any process involved in maintaining the structure and integrity of a protein and preventing it from degradation or aggregation.

Identifier: GO:0050821
Synonyms: positive regulation of protein stability; protein stabilisation
Parent terms: is a regulation of protein stability
Aspect: biological process
Evidence codes: IBA biological aspect of ancestor; IDA direct assay; IEA electronic annotation; ISS sequence or structural similarity

Genes annotated directly (7):
- CDC37 (cell division cycle 37, HSP90 cochaperone): involved in, IEA; IBA
- APOA1 (apolipoprotein A1): involved in, IEA; ISS
- CSN1S1 (casein alpha s1): involved in, IDA PMID:22155633
- LAMP1 (lysosomal associated membrane protein 1): involved in, IEA; ISS
- AHSP (alpha hemoglobin stabilizing protein): involved in, IEA; IBA
- AFM (afamin): involved in, IDA PMID:26902720; IEA
- COA8 (cytochrome c oxidase assembly factor 8): involved in, IEA; ISS

Genes annotated directly: involved in, IEA (73):
- A0AAF6YQ55
- ATP1B1 (ATPase Na+/K+ transporting subunit beta 1)
- ATP1B3 (ATPase Na+/K+ transporting subunit beta 3)
- BAG6 (BAG cochaperone 6)
- CAMLG (calcium modulating ligand)
- CBLB (Cbl proto-oncogene B)
- CBX4 (chromobox 4)
- CCT2 (chaperonin containing TCP1 subunit 2)
- CCT3 (chaperonin containing TCP1 subunit 3)
- CCT4 (chaperonin containing TCP1 subunit 4)
- CCT5 (chaperonin containing TCP1 subunit 5)
- CCT6A (chaperonin containing TCP1 subunit 6A)
- CCT7 (chaperonin containing TCP1 subunit 7)
- CEP63 (centrosomal protein 63)
- CHEK2 (checkpoint kinase 2)
- COG3 (component of oligomeric golgi complex 3)
- CRTAP (cartilage associated protein)
- CRYAA (crystallin alpha A)
- DSG1 (desmoglein 1)
- DSP (desmoplakin)
- DVL1 (dishevelled segment polarity protein 1)
- EFNA1 (ephrin A1)
- EP300 (E1A binding protein p300)
- EPHA4 (EPH receptor A4)
- FYRD1 (FYRN and FYRC domains INO80 complex interactor 1)
- G5E5H5
- GET1 (guided entry of tail-anchored proteins factor 1)
- GNAQ (G protein subunit alpha q)
- GRN (granulin precursor)
- GTPBP4 (GTP binding protein 4)
- HCFC1 (host cell factor C1)
- HPS4 (HPS4 biogenesis of lysosomal organelles complex 3 subunit 2)
- HSPB1 (heat shock protein family B (small) member 1)
- IGF1 (insulin like growth factor 1)
- MARCHF7 (membrane associated ring-CH-type finger 7)
- MCM8 (minichromosome maintenance 8 homologous recombination repair factor)
- NAA30 (N-alpha-acetyltransferase 30, NatC catalytic subunit)
- NOP53 (NOP53 ribosome biogenesis factor)
- PAK4 (p21 (RAC1) activated kinase 4)
- PDCL3 (phosducin like 3)
- PEX19 (peroxisomal biogenesis factor 19)
- PFN2 (profilin 2)
- PIM2 (Pim-2 proto-oncogene, serine/threonine kinase)
- PIN1 (peptidylprolyl cis/trans isomerase, NIMA-interacting 1)
- PLPP3 (phospholipid phosphatase 3)
- PPIB (peptidylprolyl isomerase B)
- PPP1CA (protein phosphatase 1 catalytic subunit alpha)
- PTGES3 (prostaglandin E synthase 3)
- PYURF (PIGY upstream open reading frame)
- RASSF2 (Ras association domain family member 2)
- RPL23 (ribosomal protein L23)
- RTN4 (reticulon 4)
- SAXO1 (stabilizer of axonemal microtubules 1)
- SEC16A (SEC16 homolog A, endoplasmic reticulum export factor)
- SMAD7 (SMAD family member 7)
- SOX17 (SRY-box transcription factor 17)
- SPPL2C (signal peptide peptidase like 2C)
- STK4 (serine/threonine kinase 4)
- SYVN1 (synoviolin 1)
- TAF9 (TATA-box binding protein associated factor 9)
- TCP1 (t-complex 1)
- TELO2 (telomere maintenance 2)
- TESC (tescalcin)
- TMC8 (transmembrane channel like 8)
- TMEM88 (transmembrane protein 88)
- TNIP2 (TNFAIP3 interacting protein 2)
- TSPAN1 (tetraspanin 1)
- TUBA1A (tubulin, alpha 1a)
- UFL1 (UFM1 specific ligase 1)
- USP19 (ubiquitin specific peptidase 19)
- USP36 (ubiquitin specific peptidase 36)
- WDR81 (WD repeat domain 81)
- WFS1 (wolframin ER transmembrane glycoprotein)

Genes annotated directly: involved in, ISS (10):
- CALR (calreticulin)
- CHP1 (calcineurin like EF-hand protein 1)
- CLU (clusterin)
- COG7 (component of oligomeric golgi complex 7)
- CREB1 (cAMP responsive element binding protein 1)
- CREBL2 (cAMP responsive element binding protein like 2)
- GAPDH (glyceraldehyde-3-phosphate dehydrogenase)
- MFSD1 (major facilitator superfamily domain containing 1)
- PIK3R1 (phosphoinositide-3-kinase regulatory subunit 1)
- USP2 (ubiquitin specific peptidase 2)

Genes annotated directly: involved in, IBA (8):
BAG2 CDC37L1 CSN3 G3N2V5 HSP90AA1 HSP90AB1 MDM4 TRIM44

Genes annotated directly: involved in, IBA; IEA (5):
- BAG5 (BAG cochaperone 5)
- TRIM39 (tripartite motif containing 39)
- MUL1 (mitochondrial E3 ubiquitin protein ligase 1)
- BAG3 (BAG cochaperone 3)
- HYPK (huntingtin interacting protein K)

Genes annotated directly: involved in, ISS; IEA (9):
AAK1, APOA2, GLMP, MT3, NLK, PARK7, RAB21, RABL3, USP13
